Organism: Xenopus tropicalis
Source: Gene Ontology annotations
Aspect: biological process
Evidence codes: IBA biological aspect of ancestor; IEA electronic annotation; ISS sequence or structural similarity

Genes annotated directly (1):
- plpp1: acts upstream of or within, IEA

Genes annotated directly: involved in, IBA (15):
- ephx2 (epoxide hydrolase 2, cytoplasmic)
- plpp2
- plpp3
- plpp4
- plpp5
- plpp6
- plppr1
- plppr2
- plppr3
- plppr4
- plppr5
- sgpp1 (sphingosine-1-phosphate phosphatase 1)
- sgpp2 (sphingosine-1-phosphate phosphatase 2)
- slc38a9 (solute carrier family 38 member 9)
- XB5961369

Shown not to apply (1):
- plppr1 : acts upstream of or within, ISS

Further genes annotated to more specific terms (34):
fig4 inpp5a inpp5a.2 inpp5b inpp5d inpp5e inpp5f inpp5j inpp5k inppl1a inppl1b LOC100216114 LOC101731958 LOC101734556 LOC101734627 LOC101735025 LOC116409534 mtm1 mtmr1 mtmr2 mtmr3 mtmr4 mtmr6 mtmr7 mtmr9
ocrl pip4p1 pip4p2 pten sacm1l sec16a synj1 synj2 XB5960519

GO term: phospholipid dephosphorylation
The process of removing one or more phosphate groups from a phosphorylated lipid, any member of a group of substances soluble in lipid solvents but only sparingly soluble in aqueous solvents.
Identifier: GO:0046839
Parent terms: is a dephosphorylation; is a lipid modification
Child terms with annotated genes: phosphatidylinositol dephosphorylation (34)
